regulation of intracellular mRNA localization (GO:1904580)
Drosophila melanogaster, FlyEnrichr library GO Biological Process 2018

Set type: genes annotated to a Gene Ontology biological process

Genes (22):
mago, exu, Syx1A, cup, Syt1, Rab11, enc, stau, cnc, spn-E, spn-F, par-1, tsu, mael, Khc, swa, Pka-C1, bic, aub, TER94, Rop, mira
